# Inflammatory response

Organism: Homo sapiens
Source: Human Protein Atlas

Genes (189):
ABHD8, ACKR2, ACOD1, ADGRE2, AGER, AIM2, AIMP1, ANXA1, ATRN, BCL6, C3, C4A, C4B, C5, CAMK1D, CAMK4, CARD8, CASP4, CCL11, CCL13, CCL16, CCL17, CCL18, CCL19, CCL2,
CCL20, CCL21, CCL23, CCL24, CCL25, CCL26, CCL3, CCL4, CCL4L2, CCL5, CCL7, CCL8, CCR2, CD14, CD163, CD180, CD47, CD5L, CERS6, CHI3L1, CHIA, CHST1, CHST2, CHST4, CLEC7A,
CNR2, CSF1, CSF1R, CX3CL1, CX3CR1, CXCL1, CXCL10, CXCL11, CXCL13, CXCL2, CXCL3, CXCL8, CXCL9, DAB2IP, DHX9, ELF3, F2RL1, FFAR2, FFAR3, FFAR4, FUT4, GBP5, GPER1, GSDMD, HAVCR2,
HCK, HK1, HMGB1, HMGB2, IFI16, IGHE, IL17A, IL17C, IL17F, IL17RA, IL17RC, IL17RE, IL18, IL18R1, IL18RAP, IL1A, IL1B, IL1R1, IL1RAP, IL23A, IL23R, IL27, IL34, IL36A, IL36B,
IL36G, IL36R, IRF5, IRGM, KDM6B, KLKB1, KNG1, LACC1, LOXL3, LXN, LY86, LY96, LYN, MACIR, MEFV, MEP1B, MFHAS1, MIF, MSMP, MYD88, NAIP, NDST1, NFKBID, NINJ1, NKG7,
NLRC4, NLRP1, NLRP10, NLRP2, NLRP4, NLRP6, NLRP9, NR1H4, NR4A1, OLR1, PARK7, PIK3CD, PIK3CG, PLA2G2A, PLA2G2E, PLD3, PLD4, PLGRKT, PRKCQ, PRKCZ, PRKD1, PSTPIP1, PYCARD, PYDC2, PYDC5,
RARRES2, REG3A, REG3G, RIPK1, RPS6KA4, RPS6KA5, S100A12, S100A8, S100A9, SBNO1, SEMA7A, SETD4, SMPDL3B, STAB1, THBS1, THEMIS2, TICAM1, TICAM2, TIRAP, TLR1, TLR10, TLR2, TLR3, TLR4, TLR5,
TLR6, TLR7, TLR8, TLR9, TNFAIP3, TNIP1, TNIP2, TNIP3, TOLLIP, TRAF3IP2, TRIL, TRIM31, ZC3H12A, ZNF580
